Organism: Homo sapiens
Source: Harmonizome dataset Sanger Dependency Map Cancer Cell Line Proteomics
Set type: cell line
Association: gene-cell line associations by differential expression of genes across cell lines
Measurement: protein expression by mass spectrometry

Higher abundance (100):
NKX2-5, ENY2, LAMB3, HNRNPD, RNASEH2A, TTK, CD47, CFAP47, CHMP4A, GATAD2A, PTP4A2, OXSR1, RB1, RUNX1, VPS13C, KATNB1, POLR2C, SF3A1, DEF6, CENPC, URM1, DUT, UBR7, ADA, CD99,
OSTF1, ITM2A, ZNF217, C12orf57, STMN1, MGMT, GTSE1, ZC3H4, CCNB2, INTS4, NUP50, POLR2I, SMC4, SATB1, ZC3HAV1L, DNAJC9, RAD51C, COPD2, CDK6, CREB1, KIAA1143, TMPO, STAU2, IL2RG, SMC2,
UBL5, LIG1, PRKD2, LOC100422168, ATF2, RPIA, SPC24, UBE2A, WNK1, RAP1GDS1, SIVA1, FIGNL1, RHOG, ATG4B, ETS1, SUZ12, SMNDC1, TAF10, TACC3, C9orf78, DOHH, UHRF1, CAMK1D, NCAPD3, CPNE1,
SH2D1A, UBE2C, COL1A2, PAK1IP1, IGF2BP1, MRGBP, NIBAN2, UTP23, CCNA2, GTSF1, NCAPH, KIF11, CAPS, RBBP4, PCNA, ELF1, RNASEH2C, TPX2, HCFC1, IRAK2, C8orf88, NFKB2, ASF1A, TNFAIP8, ZMYND11

Lower abundance (100):
ACO2, AFF4, AIDA, AK3, ANXA3, ATG9A, ATP2A2, ATP6V0D1, C9orf50, CAMK2D, CANX, CKAP4, COQ7, COX8A, CPNE8, CYC1, DAG1, DCAF8, DHODH, DNAJC11, EBNA1BP2, EI24, EMC1, EMC6, ERI3,
ERLEC1, EVPL, FAF2, GBA1, GOSR2, GYG2, HADHB, HNRNPAB, IGF2BP2, IMPA2, INTS7, ITGB6, LMAN2, LSG1, MAP2K3, MBD4, MIA2, MRPL13, MRPL17, MRPL19, MRPL22, MRPL28, MRPL3, MRPL32, MRPL37,
MRPL38, MRPL41, MRPL48, MRPS2, MTCL3, NDUFA12, NDUFA13, NDUFB4, NDUFB5, NDUFB9, NDUFS2, NDUFV2, NOC4L, NOP14, NOP16, OGDH, PARVB, PC, PLBD2, PLCH1, PPP3CC, PRDX3, PYCR1, RAB23, RABAC1,
RDH14, RELL1, SACK1G, SCRIB, SEC61G, SEMA4A, SFXN1, SLC12A9, SLC35B2, SMIM20, SUN1, TIMM17A, TIMM22, TMED2, TMED9, TRMU, TWF1, TXNRD2, UGGT1, UQCRB, UQCRC1, UQCRC2, UQCRFS1, VCL, WDR3

Gene list: CCRF-CEM
cell line derived from T-Lymphoblastic Leukemia Tumour (Cell Model Passports, SIDM00121)
Link: https://cellmodelpassports.sanger.ac.uk/passports/SIDM00121
